Organism: Sus scrofa
Source: Gene Ontology annotations
Aspect: biological process
Evidence codes: IBA biological aspect of ancestor; IEA electronic annotation

Genes annotated directly (1):
- DHPS (deoxyhypusine synthase): involved in, IBA; IEA

Further genes annotated to more specific terms (4):
- A0A8W4FIZ9
- AMD1 (adenosylmethionine decarboxylase 1)
- PAOX (polyamine oxidase)
- SRM

GO term: spermidine metabolic process
The chemical reactions and pathways involving spermidine, N-(3-aminopropyl)-1,4-diaminobutane.
Identifier: GO:0008216
Synonyms: spermidine metabolism
Parent terms: is a polyamine metabolic process
Child terms with annotated genes: spermidine biosynthetic process (3); spermidine catabolic process (1)
